TG(20:2n6/18:4(6Z,9Z,12Z,15Z)/22:2(13Z,16Z))
Homo sapiens, Harmonizome dataset HMDB Metabolites of Enzymes

Link: http://www.hmdb.ca/metabolites/HMDB53579
Set type: metabolite
Association: protein-metabolite associations by manual literature curation
Measurement: association by literature curation

Genes (34):
APOA1, APOA4, APOA5, APOB, APOC3, APOE, CD36, CEL, CES1, CETP, CPT1A, CPT1B, CPT2, DGAT1, DGAT2, LIPA, LIPC, LIPE, LIPF, LIPG, LPL, MGLL, MOGAT1, MOGAT2, MOGAT3,
MTTP, P4HB, PLB1, PNLIP, PNLIPRP1, PNLIPRP2, PNPLA3, PNPLA4, SLC27A1
